Organism: Mus musculus (genes given as human orthologs)
Source: Harmonizome
observed phenotypes of transgenic mice collected from mouse phenotyping studies

CEBPB, PLCD1, PRKCH, TOP3B (enlarged axillary lymph nodes; increased size of the lymph nodes located around the axillary vein that receive lymphatic drainage from the upper or forelimb, scapular region and pectoral region (Mammalian Phenotype Ontology, MP_0009631))
CUX1, DSG4, EDA, EDAR, EDARADD, TRAF6 (absent guard hair; absence of the long, straight truncal hairs that contain two air cells in the medulla (Mammalian Phenotype Ontology, MP_0006365))
PTPN2 (abnormal ossification involved in bone maturation; anomaly in the formation of bone or of a bony substance, or the conversion of fibrous tissue or of cartilage into bone, involved in the progression of the developing skeleton from its formation to its mature state (Mammalian Phenotype Ontology, MP_0011722))
BRCA1, PINX1, TP53 (increased lipoma incidence; greater than the expected number of a benign neoplasia derived from lipoblasts or lipocytes of white or brown fat, occurring in a specific population in a given time period (Mammalian Phenotype Ontology, MP_0010343))
SLC12A6 (abnormal type iii spiral ligament fibrocytes; any structural anomaly of type III spiral ligament fibrocytes which form a cell layer attached to the otic capsule (Mammalian Phenotype Ontology, MP_0004295))
FGF10 (abnormal vestibular hair cell kinocilium morphology; any structural anomaly of the nonmotile primary cilium that is found at the apical surface of vestibular hair cells (Mammalian Phenotype Ontology, MP_0011064))
AHR (abnormal urinary bladder blood vessel morphology; any structural anomaly of the network of tubes that carries blood through the distensible musculomembranous organ that serves to collect and store urine excreted by the kidneys (Mammalian Phenotype Ontology, MP_0011773))
ATOH7, FOXN4, NGFR, NRL, PRPH2 (increased retinal photoreceptor cell number; greater than the expected number of rods and/or cones (Mammalian Phenotype Ontology, MP_0006070))
FBN1, HES1, NEUROD1 (increased number of pulmonary neuroendocrine bodies; greater number of the corpuscular, organoid structures composed of PNECs, found as distinctive innervated clusters only within intrapulmonary airways, where they appear concentrated at airway branch points; NEBs reach from the basement membrane to the airway lumen and are thought to function as oxygen sensors (Mammalian Phenotype Ontology, MP_0010919))
CFC1 (total anomalous pulmonary venous connection, intracardiac; the pulmonary veins connect directly to the right side of heart (eg, coronary sinus or directly to the right atrium) instead of the left atrium (Mammalian Phenotype Ontology, MP_0010443))
TGFB2, TLL1 (double inlet heart left ventricle)
EVC2, GNPTAB, MMP14, SBNO2, TMEM119 (impaired osteoblast differentiation; reduced ability or inability to produce skeletogenic cells that secrete osteoid, are capable of producing mineralized (hydroxyapatite) matrix, are located adjacent to or within osteoid tissue, and arise from the transformation of a preosteoblast cell (Mammalian Phenotype Ontology, MP_0011711))
LAMA4, LEPR, VEGFA (cardiac ischemia; inadequate blood flow to the heart; may cause infarction and is usually caused by coronary artery disease (Mammalian Phenotype Ontology, MP_0004120))
ADM, CALCRL, TYROBP (abnormal uterine angiogenesis; any anomaly in vascular permeability and blood vessel development that normally occurs in the uterus to support embryonic growth during pregnancy (Mammalian Phenotype Ontology, MP_0009670))
ALOX5, ALOX5AP, ORAI1, PTGES (decreased leukotriene level; reduced concentration of a family of mediators derived from arachidonic acid which normally stimulate smooth muscle contraction, increase vascular permeability, and may be chemoattractants for inflammatory cells (Mammalian Phenotype Ontology, MP_0009817))
GFI1, PRF1, RAB27A, STAT1, STX11 (decreased nk cell degranulation; reduction in the exocytosis of secretory granules containing preformed mediators, such as perforin and granzyme, from NK cells (Mammalian Phenotype Ontology, MP_0008791))
FSHR (decreased vagina weight; decrease in the weight of the female reproductive canal located between the uterus and the vulva (Mammalian Phenotype Ontology, MP_0008980))
FGF10, FGFR2, PAX6, PRDM16 (submandibular gland hypoplasia; underdevelopment or reduced size of either of the large major salivary glands situated beneath the mandible, usually due to reduced cell number (Mammalian Phenotype Ontology, MP_0009522))
ATP2B2, FGFR3, POU4F3, SLC12A2, TUB (absent tunnel of corti; complete absence of the triangular, fluid-filled space normally found between the inner and outer rows of supporting pillar cells in the organ of Corti (Mammalian Phenotype Ontology, MP_0003151))
CSF1R, IKZF1, RB1, SPI1 (abnormal macrophage differentiation; atypical production of or inability to produce the large mononuclear phagocytes which differentiate from monocytes, are typically resident in a particular tissue, and capable of phagocytosing a variety of extracellular particulate material, including immune complexes, microorganisms, and dead cells (Mammalian Phenotype Ontology, MP_0008113))
ACHE, FOXP2, HOXA5 (delayed ear emergence; late onset of the growth of the outer ear (Mammalian Phenotype Ontology, MP_0000054))
NR0B1 (ectopic leydig cells; abnormal position of the interstitial cells of the seminiferous tubules, which normally reside in the peritubular space and extend from the coelomic surface to the dorsal surface of the gonad (Mammalian Phenotype Ontology, MP_0006427))
CFC1 (total anomalous pulmonary venous connection)
ADM, CALCRL, HCST, IL15, IL2RG, TYROBP (decreased uterine nk cell number; reduced cell number of a natural killer cell subset that is found in the decidual of the uterus, is CD56-high, Galectin-1-positive and CD16-negative, and is the most abundant immune cell type in the decidual during the first trimester of pregnancy (Mammalian Phenotype Ontology, MP_0008876))
NFIB (absent lung saccules; absence of the transient dilations of the developing alveolar (or transient) ducts, which transform into a transitory alveolar duct as soon as it develops further branches; the last transitory saccule formed on each pathway is a terminal saccule that develops into an alveolar sac after birth (Mammalian Phenotype Ontology, MP_0010826))
AQP4, CRIM1, HMOX1, SLC1A2, SRGAP3 (cerebral edema)
BPNT1, OSBPL8, PLA2G6, UTS2 (abnormal apolipoprotein level; anomaly in the amount of the a protein that is frequently a component of a lipoprotein complex (Mammalian Phenotype Ontology, MP_0010331))
RARG (squamous metaplasia of seminal vesicles; a benign non-cancerous transformation of the pseudostratified columnar epithelium lining the seminal vesicle(s) into stratified squamous epithelium; may occur in response to irritation or inflammation and involve keratinization (Mammalian Phenotype Ontology, MP_0013321))
BACH2 (abnormal klrg1-positive nk cell number; deviation in the number of KLRG1 positive NK cells that represent a maturation subset of NK cells and is linked to NK cell proliferation (Mammalian Phenotype Ontology, MP_0012766))
CYBB, NXPH4, SLC14A2 (increased urine nitrite level; higher than normal amount of nitrite (NO2-) in the urine, usually indicative of a urinary tract infection; commonly a result of the action of Escherichia coli, Proteus vulgaris, and other microorganisms that may reduce nitrates (Mammalian Phenotype Ontology, MP_0011741))

Collection: MPO Gene-Phenotype Associations
